TBX3 (T-box transcription factor 3)
Homo sapiens, ChEA3 tissue library, pancreas

Content: genes co-expressed with the factor in samples of this tissue

Co-expressed genes (300):
WNT5A, TWIST2, DACT1, NID2, MMP10, LAMA2, DKK3, SPOCK1, SERPINE1, CITED2, IL11, ITGA8, RASL11B, PPP4R3C, IL33, HAND2, HEY1, PAMR1, CCN4, PCDH18, FAM228A, PRRX1, SRPX, DCN, CA4,
TECTB, PTGER2, OR51B4, INHBA, TMEM100, PLPP3, PAPPA, EDNRA, CKB, RP11-167P23.4, ENPEP, TRPC4, SMIM3, FOXR2, TMEM132C, RP11-166J5.1, RP11-345F18.1, NKX2-6, TTC39CP1, PAG1, COL6A3, TMEM98, PITX2, LCE2A, KLF17P2,
CDK15, SYT6, AMHR2, ATP5PBP5, MAGEA11, CHSY1, SMAD7, ADAMTS12, PXDN, STC1, DRP2, RASL12, AC073621.2, CACNA2D3, TMEM47, SNAI2, NAA11, PALM2AKAP2, PGF, OR2A1, MAGEA12, PDGFRA, PDGFRB, OR2M4, C2CD2,
THBS2, PAGE4, HMGCS2, RP11-697E23.1, LHFPL2, ZNF521, ST8SIA2, AR, TGFBI, UCP1, RP4-718P11.1, BCHE, TSHZ3, RGS13, PTGS2, ENO1P2, OFD1P5Y, BDKRB1, CSN2, WIPI1, GREM1, GPAM, RP11-294C11.11, ID2, MUCL1,
NKD1, TERT, ENPP3, CALU, LIX1, RP11-810K23.10, DKK4, FBN1, FMOD, NF1P1, RP11-546M4.1, SMPX, LOXL3, SDAD1P4, RP11-810K23.9, ARF4, COL4A2, CSN1S2AP, GPC3, SPARC, ZKSCAN7P1, CCN3, PTN, KRTAP6-2, SULT1C4,
H1-1, IGFBP5, OR7E101P, SMIM43, FN1, RP11-294C11.7, ST6GALNAC3, PLIN2, PRR9, OR4N3P, TCAP, TPBGL, CSAG1, STATH, COL15A1, IGHVIII-20-2, RP11-673E1.3, TMEM114, HAS2, ATP5PDP2, ZMAT3, TTC29, HHIP, RNF24, APCDD1,
ANKRD26P3, OLFML3, RBFOX1, VSTM4, RP11-185J20.2, GFPT2, VENTXP2, FGF2, KCTD10, SASH1, SCARA3, RP11-1037D22.1, OR51B5, CTC-447K7.1, RP11-545E8.1, OLFM3, COL4A1, RP11-413N13.1, RP11-23J9.6, SLC45A2, TPM3P8, CTSLP1, URAD, OR4N4, SGCG,
RP11-373N24.2, FBXL7, PRR27, CKAP4, STARD3, NF1P2, PLOD2, OR7E12P, GOLIM4, EVC2, OR11J5P, LTBP1, ADRB3, SLC26A10P, CCDC160, CHRNA6, ASNSP6, AC171558.1, NRP1, PRR16, C11orf98P1, MBD3L2, TMEM158, RP11-560A7.1, UBE2V1P11,
FGF3, ODAM, AXIN2, HRH3, AP000705.6, SP3P, AC136352.3, CTB-95D12.1, MMP3, SULT1E1, GPR37, ITGA5, SELENBP1, CHRDL1, RP11-82O2.2, ERC2, CDX2, AC126365.1, ZAP70, KIT, SSX1, COL5A3, RPS10P21, EGFL6, OR51AB1P,
HSPA12A, LSAMP, LAMC3, PRSS35, MRPL45P1, SIRPA, SLC39A2, TMEM185A, CNN3, RP13-644M16.3, AC090774.2, DNAH9, SYTL5, PID1, RP11-218E15.1, DIRC3, OXSR1, MAGEC2, ZC4H2, RPL6P2, CTD-2233C11.3, SH2B3, NF1P9, ABL1, ADAMTS1,
CD24, MMP1, EDNRB, FAM114A1, SSX8P, DUSP5, PLCZ1, NFIL3, ITLN2, AC074290.1, LEF1, OR11K1P, RPL37P15, FRMD6, TMED9, CTD-2533K21.3, TAF9P3, KRTAP21-1, TAC3, RAI14, MEDAG, AC009133.22, MSC, SNX9, HBE1,
HMCN1, HHEX, COL6A2, P4HA3, RNASEH1P1, GPR176, ZNF663P, PFKFB3, CD276, RP3-363L9.1, PROK1, FERMT2, IQCH, MAGED1, ANXA5, NTM, DEFB136, RP11-290L7.3, LIMS4, TLE1, DIPK2A, UGT3A2, MPZL1, RND3, XYLT1
